Organism: Xenopus tropicalis
Source: Alliance of Genome Resources disease annotations
Evidence codes: IEA electronic annotation

Associated genes (12):
- ace (angiotensin I converting enzyme): implicated via orthology, IEA based on ACE (Hsa)
- egln1 (egl-9 family hypoxia-inducible factor 1): implicated via orthology, IEA based on EGLN1 (Hsa)
- epas1 (endothelial PAS domain protein 1): implicated via orthology, IEA based on EPAS1 (Hsa)
- epor (erythropoietin receptor): implicated via orthology, IEA based on EPOR (Hsa) | marker via orthology, IEA based on Epor (Rno)
- gata1 (GATA binding protein 1): marker via orthology, IEA based on Gata1 (Rno)
- hbe1 (hemoglobin subunit epsilon 1): implicated via orthology, IEA based on HBB (Hsa)
- hbe1.2 (hemoglobin subunit epsilon gene 2): implicated via orthology, IEA based on HBB (Hsa)
- hbg2 (hemoglobin subunit gamma 2): implicated via orthology, IEA based on HBB (Hsa)
- LOC101735171 (hemoglobin subunit beta-2): implicated via orthology, IEA based on HBB (Hsa)
- serpine1 (serpin peptidase inhibitor, clade E (nexin, plasminogen activator inhibitor type 1), member 1): marker via orthology, IEA based on Serpine1 (Rno)
- vhl (von Hippel-Lindau tumor suppressor): implicated via orthology, IEA based on VHL (Hsa)
- XB5745823 (uncharacterized XB5745823): implicated via orthology, IEA based on HBB (Hsa)

Further genes annotated to more specific terms (40):
sh2b3, pxk, mhc1-uba13.2, mhc1-uda, mhc1-uba16.2, gstm1, mhc1-uba12, bcl2l1, epo, mhc1-uba6, mhc1-uba13.4, mhc1-uba13, mhc1-uba7.6, mhc1-uba4, cd36l, mhc1-uba1.2, mhc1-uba16, snx16, mhc1-uba13.3, slc30a10, mhc1-uba7.3, gsr, cd36, mhc1-uba5, azgp1 (provisional),
mhc1-uba15, mhc1-uba7.4, LOC100490728, prtn3, jak2, mhc1-uba2.2, mhc1-uaa, mr1l, mhc1-uba7.5, bpgm, mhc1-uba7.2, mhc1-uba14, mhc1-uba16.3, mhc1-uca, hba1

Disease: polycythemia
A bone marrow disease characterized by an increased number of red blood cells in the bloodstream resulting in thicker blood and reduced blood flow.
Identifier: DOID:8432
Synonyms: erythrocythemia; erythrocytoses; Erythrocytosis; polycythemias
Parent terms: is a bone marrow disease; is a hematopoietic system disease
Child terms with annotated genes: hypermanganesemia with dystonia 1 (1); primary polycythemia (46); acquired polycythemia (2)
